Organism: Xenopus tropicalis
Source: Gene Ontology annotations
Aspect: cellular component
Evidence codes: IBA biological aspect of ancestor; ISS sequence or structural similarity

Genes annotated directly (4):
- abraxas2 (abraxas 2, BRISC complex subunit): colocalizes with, ISS
- camsap1 (calmodulin regulated spectrin associated protein 1): colocalizes with, IBA
- camsap2 (calmodulin regulated spectrin associated protein family member 2): colocalizes with, IBA
- camsap3 (calmodulin regulated spectrin associated protein family member 3): colocalizes with, IBA

GO term: microtubule minus-end
The end of a microtubule that does not preferentially grow (polymerize).
Identifier: GO:0036449
Synonyms: microtubule minus end
Parent terms: is a microtubule end
